# nuclear glucocorticoid receptor activity

Organism: Rattus norvegicus
Source: Gene Ontology annotations
Aspect: molecular function
Evidence codes: IEA electronic annotation; ISO sequence orthology

A nuclear receptor activity regulated by glucocorticoid binding and modulating the transcription of specific gene sets transcribed by RNA polymerase II.

Genes annotated directly (1):
- Nr3c1 (nuclear receptor subfamily 3, group C, member 1): enables, IEA; ISO

Identifier: GO:0004883
Parent terms: is a nuclear steroid receptor activity
